# decreased susceptibility to bacterial infection

Organism: Mus musculus (genes given as human orthologs)
Source: Harmonizome dataset MPO Gene-Phenotype Associations
Set type: phenotype
Association: gene-phenotype associations from phenotyping studies of knockout mice
Measurement: association by various assays depending on phenotype

reduced likelihood that an organism will develop ill effects from a bacterial infection or from components of or toxins produced by bacteria (Mammalian Phenotype Ontology, MP_0002411)

Genes (88):
PILRB IFNB1 RAPGEFL1 TERF2IP PTAFR MBTPS1 TLR2 TLR4 GUCY2C ARHGAP15 ADGRE5 TNFSF10 PTPN13 B2M SLCO2B1 BAHD1 IL13 MYCL DONSON TLR5 IL15 ICAM1 IRF5 RAG2 ITGB2
CORO1A IL1RN TAP1 CCL3L3 ELANE DCN C4A CHD7 CASP12 PLEKHG1 SIGLEC1 TNFRSF1B MMP7 CCR1 CXCL6 CXCR2 CBX1 EBAG9 PTPRZ1 TNFRSF1A SPP1 UCP2 NFKBIB INPP1 CCR7
MMP28 MYO7A CHIT1 CXCL16 PGLYRP2 CCR6 SNCA ANTXR2 ENTPD7 SLC11A1 MMP9 CDKN2A IFNGR1 TICAM1 APCS CD47 PTPN6 CD14 KAT14 IL18 CTSG MIF S100A9 CERT1 PLCB2
SDC1 FOXN1 IL27RA TNF EIF2B2 FCMR PRF1 TIMP1 CYLD VTCN1 OTUD7B GLT8D2 XCR1

Link: http://www.informatics.jax.org/searches/Phat.cgi?id=MP:0002411
